Organism: Homo sapiens
Source: Harmonizome dataset GeneRIF Biological Term Annotations
Set type: biological term
Association: gene-biological term associations from literature-supported statements describing functions of genes
Measurement: association by literature curation

Genes (9):
AXL BST2 CD209 CLEC4G DAG1 LAMP1 MBTPS1 PDCD6IP TYRO3

Gene set: lassa
